Experiment (factor, cell type, genome): REST PFSK1 HG19
Species: Homo sapiens
Database: ChEA3, ENCODE ChIP-seq library
Content: genes bound by the factor in one ENCODE ChIP-seq experiment

Putative targets (2231):
APBB3, PCF11, NEFH, NIT1, RPL24, PPM1G, SIX5, DIDO1, SLC45A4, VGF, TRAF6, ELAVL3, RHBDD1, CWC25, ARHGAP1, CDC42, CALCOCO2, TBL3, SDHD, KIAA0319L, MLXIP, SOD1, TRMT10C, BATF2, RAB41,
TBCC, TTC21A, PDZD8, FNDC3B, METAP2, SF3B2, DHX9, WDR17, FBXL16, AGGF1, CCDC34, UQCC1, IP6K2, CELSR3, TUBB2A, TMEM179B, HTR5A, ECH1, DPM1, ERLEC1, CHMP1B, PLOD3, OGT, MINK1, ACY1,
LMTK2, GET4, PLEKHF1, AHI1-DT, NSG2, GOSR1, CPNE4, TBC1D30, DCAF7, SPAG7, FAM149B1, TRIM52, NAA25, VIP, SSRP1, KIF11, ALDH7A1, KRT33A, RPF2, TOR3A, COQ4, FBXL6, NOCT, GINS4, GLRA3,
FAM24B, PCYOX1, PPM1E, SUGT1, PSPH, CCDC7, LHFPL5, MARS2, EMG1, UQCRB, TTC9C, MIR1257, SLC25A33, PYM1, RRP1B, MKRN2, PPM1L, EIF3G, RGS2, RPL37A, HEBP2, SH3GL1, SIPA1, RMND1, AGPAT4,
LIAS, PSD, EIF2S2, EPS8, FMN2, ACP2, UBE2W, RBM45, MED11, PEBP1, COPS9, PTCD3, TMEM97, SBNO2, TMEM9B, GATC, NALF2, ELP3, MRPS15, RPS27L, RPS7, SLC8B1, CRH, ANKRD13C-DT, SPRYD4,
TFPT, THAP2, H2AC15, MYL6, ARIH1, ATP5MG, LHX3, GABRG2, DCTN5, POLR2K, PENK, ANKRD13B, ALKBH1, TRIM44, NUP43, POU4F2, TBC1D15, EXOSC10, HCRTR2, YTHDC2, SPIRE2, GOLGA2, PTPN9, MIR7-3, PRUNE2,
ERVK13-1, DENND6B, XTBD1, KCNE4, MRPL37, THAP7, MIR4449, NOL10, MAD2L1, ARFIP1, SCAF8, RNF19B, SNHG15, MRPL40, ANKRD40, MIR132, PSMB6, ATE1, MOB1B, LEMD2, HBA1, NDUFA9, RPUSD2, KCNH4, RTF1,
RPL23, ARFRP1, SNORD88A, ENOX1, PREP, SEZ6L, NRF1, GABRA1, SNORD18A, STMN2, ZNF207, PSMG3-AS1, ATP5F1B, PTRH2, PCSK2, DRC8, RRP15, GAS5, TKT, NENF, SCN2A, ARHGDIA, ATF4, EID2, POFUT1,
RPS24, MIR1224, ATP5IF1, POLI, MIS12, KXD1, ANAPC11, SOX4, GADD45GIP1, ATL3, SRSF1, LRIT2, RPL28, MARCHF7, DENND1A, MYL12B, HNRNPD, ZNF594, KCNK12, PSMA1, ZNF579, ZNF843, ZWILCH, KDM5A, BOD1L1,
DNAJC30, UNC80, DDX1, SYT6, PDRG1, OSTM1, NELFB, USP36, TMEM151B, DIRAS1, REST, WASL, YIPF2, RPL34, SNRPB, CHTF8, CAMKV, SLC16A1, CELF6, ETNK1, NLRP6, MRPS34, TLCD3B, H4C11, RRS1,
DGCR5, BRWD1, DCTN6, STYXL1, EIF4A2, RPS29, HEATR1, ACBD3, RAB3C, VTRNA1-1, UBE2V2, SLC39A14, SFPQ, SLC39A3, FOXN4, FANCC, RNF149, OSBPL7, CCND2, H4C5, DOCK5, RPS6, AATF, PPA1, RETSAT,
KAT7, TUBB3, TPH2, POLR3F, UBOX5, SDF4, ELOC, ITGB3BP, LSM7, KAT6A, PKM, CIAPIN1, TMEM179, GNL3, CHMP2A, BCL9, ANKFY1, MED23, FAM3C, SPTY2D1, NFX1, STX12, COPE, SNRNP27, SMAD5,
TJAP1, GDAP1L1, KIF20B, CCT6A, FBXO30, WDR70, DNAJA1, UCN, SNRNP48, WDR11, DRD3, APPBP2, PLPP3, UBE2A, ALPL, ANKRD34C, RAN, ECI2, ALKBH3, JAGN1, G6PC3, RUVBL1, MICU1, SNAP25, VASP,
DIABLO, SMAD6, PRIMPOL, PPP2R3B, AP4B1, RAB37, COL5A2, GRM5, SUPT4H1, PODXL2, CD68, CAGE1, SRRM3, RBM27, YKT6, ITGB1BP1, GABBR2, CCT4, KCNC2, DIO3, ZNF770, UNC5B, PLEKHM3, GSTCD, TDP2,
SCAP, TMEM79, DUSP6, OGDHL, NEFM, COL1A2, RUVBL2, HCN1, PTCD2, CEMIP, OSBPL8, NEURL2, UBA2, ANTXR2, PCDHA13, DEPDC7, TDG, DZANK1, MBLAC2, GLIDR, SLC6A5, PRKCD, PBRM1, RSL24D1, GPATCH4,
NAT10, PEMT, ACD, PABPC4, PIGG, COMMD10, BRD9, MRPL39, TIGD1, KCNMA1, MCPH1, PAQR4, CDKN2B, ATF6, NDUFA13, SMURF2, CABP1, SNX17, YARS2, YWHAH, FASTKD5, SNX3, CNRIP1, SLC25A40, KLLN,
H2AC19, AMD1, IMPA1, HARS2, JRK, TXNIP, H3C1, BRAP, GABPA, SNORA17B, PGLS, SAP30, XRCC5, SCO1, COASY, ARHGAP44, RPL7A, TSLIG3B, CD164, ATAD2B, MALAT1, CDC42SE2, NPC1, RPS3, MARCHF4,
GPBP1, JUNB, SAMSN1, WDFY1, NCDN, NME1-NME2, POLR2B, RBM28, WARS2, RPL35A, ERLIN1, METTL16, CNTNAP5, CARMIL3, GOLPH3, ATG5, GART, DPYSL4, BMS1P4, H3C14, CALB1, PPP1CC, SLC36A4, MT1DP, GABRR1,
THOC1, TCEA1, NARS1, BOLA3, TGS1, ACAD10, GUSBP4, FARSA, FAHD1, SNORD96A, FAM226B, MRPS11, CDH22, GPC6, NRAS, ASPHD1, GPATCH2, TM2D3, FAM24A, AGK, KPNA5, CPSF2, TRIM24, IRX1, LDLR,
RPS28, THOC5, MGST3, SCRT1, ALG5, TAB1, VPS28, IMPACT, MRPS18C, PRKAR1A, MRPL20, USP1, HAUS8, RTN4, STARD3, COQ9, HERC1, RPL13, DDX21, NPDC1, COPS2, CXCL8, VPS33A, SAAL1, SENP7,
XKR4, SRSF2, BCHE, PTGR2, XRN1, CITED2, SAR1B, KIAA0232, TRAF4, NPPB, CHRNA9, ATP5PO, RPL36A, EEA1, ANKRD37, CHGB, SNHG3, GBA1, ACYP1, TAOK3, GALNT13, TXNDC17, NOP10, EIF6, EMP1,
ZNF408, MIR4803, ESF1, CTNNB1, MEF2A, QSER1, DTYMK, GPR26, MRPS23, SCG3, ASB3, KLHL20, HNRNPLL, RBM14, DPH5, MGAT5B, LMNA, H3C10, MIR184, GJA10, MPHOSPH10, TRMT61A, ZNF326, DNER, CLK2,
LRP6, EPHA10, REPIN1, RAB33B, MTERF3, COX16, EIF4G2, RNPC3, PSMD9, ZCCHC3, RCC1, FBXL8, ZNF696, KMT2A, SELENOI, KLHL12, MRPL44, FBXO22, FKBP2, FLRT3, POLR3A, PLAUR, EFNB1, LAYN, DPY19L4,
KANSL3, ABCC8, POLR1A, GRIPAP1, PRPF38B, POLA2, JKAMP, TMEM131L, LRSAM1, EP400, ZNF79, GTF2H1, DDX39A, RNF213, UNC45A, TAOK1, HMGN2, CACNA1B, KCTD5, ZFC3H1, CA10, RRP8, CELF4, PEX5L, RNASEH1,
CCDC50, MRPL35, ARF1, RPL10, RAB4A, IPO13, TMBIM4, SPAST, AP4E1, VPS72, STX6, ACSL3, DDX47, LYSMD3, ETHE1, DDX5, MAPK11, WDR55, RARB, RTN4R, GGA1, EXT1, RWDD2B, SERTAD1, FAF1,
IST1, AARS2, SART1, CENPB, TATDN3, ZBTB10, LINC00485, TMEM68, KCNC1, ZBED8L, LAPTM4A, DUSP1, DUS1L, DVL2, EMC4, CCAR2, SLCO1C1, FAM53C, EFCAB7, METTL5, ALG8, RGL4, TBCE, CCDC88A, SF3B1,
MAK16, NDUFB10, SECISBP2, ROBO3, RBM39, ETV5, LRRC49, TMEM196, ZKSCAN1, SLC25A51, SYT14, ZNF506, TRMT1, UBA52, H2BC5, MYRIP, MRPL11, HDAC3, RFK, GFM2, EIF4A1, HASPIN, TRMT6, SNRNP35, MIR3193,
PDS5B, ARHGDIB, METAP1D, ARMC7, GPN3, AGPAT5, SPRED2, CELF3, MRPL16, ALK, SLIRP, STMN3, CHGA, SLC12A2-DT, ZIC1, OTUD7B, RPL38, RPS3A, PTDSS1, CCDC8, ZDHHC7, RTTN, SERTAD3, IER3IP1, GDF6,
ADCYAP1, ACOT13, VSTM2L, MRPS7, NFE2L2, TMEM214, FRG1, MIR137, SNRNP200, MARCHF11, RNF126, PTPRT, NTSR2, CHKB, CHCHD4, ZNF768, SETDB1, ZNF767P, STX10, SEMA3E, RPS26, STAT4, NPLOC4, KIAA0753, THAP6,
RPL14, NLE1, PEX19, RXFP3, UBE2J2, SIRAL1, CCDC77, NDUFS1, CCNG1, TAF11, UBE2D2, C2CD3, COX10, ARRDC3, UBB, ASB13, TRMT61B, ECD, FBXO5, YIF1A, DCP2, TMSB10, KPNA2, GPX1, POLR1E,
VWC2L, RSRC2, NOAZFP, MDM4, TMCO1, KRT10, HADHB, AGO1, GHSR, NEUROD4, H3-3A, SYT5, SLC7A14, TRADD, RAB18, TMEM138, PTPRN, OTOP3, TFRC, NSUN6, POU3F1, CPNE9, GRM4, STAT5B, SMYD4,
SDSL, CDH2, PCDHA5, MITD1, HCN3, SNHG12, HELQ, HARS1, ZNF251, SVOP, EXOSC1, ZKSCAN4, TSEN15, PDE3B, ZDHHC16, MIR1208, NMS, INO80C, TUBGCP5, RP9, GORASP1, RGS5, ASPH, ISY1-RAB43, H4C14,
TMEM203, SNORD95, MIR4651, SCARNA2, GUCY1A2, SLC7A6OS, PAXBP1-AS1, UBR5, TMEM39A, ZNF23, ATXN7L2, TBC1D20, H4C8, TIMELESS, FNBP4, RPS2, BBS1, PET117, RNF11, METTL2A, RESP18, DPY30, SCG2, KIF18B, EEF1A1,
PIGY, PARVA, GOLGA7B, WEE1, HHATL, INSM2, ASB6, ADSL, ARL4C, NFAT5, AZI2, TAF1A, SCN3B, EXTL3, CUL2, ATG4C, ANKHD1-EIF4EBP3, NSL1, IFT80, PLK1, RAB6A, ICE2, ELP4, CDKAL1, BTF3,
FAM76B, CCT7, PARP1, CTDSPL2, MRPL30, GCN1, TRPC7, SNRPD1, TCHP, CARD8, PLAGL2, GLRA2, POLR2L, POLR3G, IFITM2, PCDH18, RPS21, ARMC1, SS18, PARD6A, MRPS10, DGAT1, KRR1, MYLIP, SPAG9,
SLC35F1, BRINP1, GLRA1, RAD1, CHAT, RBM14-RBM4, E2F3, CLTC, MRFAP1, RPSA, AGAP2-AS1, PSMA2, PMPCA, KCNS2, AZIN1, RPL5, UBL5, DBX1, GABRB3, SEZ6L2, TMEM209, EIF3B, NUP42, CKMT1B, ANXA5,
PIP5K1A, MED18, DUSP10, RPL36, CADM1, SRRT, MIR181A2HG, FKTN, KIFBP, ZNF221, SLC39A9, CPLX1, NXPH1, SLC52A2, MTERF4, LOX, CCND1, WASHC4, MTREX, ZCCHC8, SAE1, POU4F3, FGF7P3, DUT, HUS1,
TBL1X, MRPL9, PLBD2, JUND, SNRNP70, SAFB, THAP1, NDUFA12, PLD2, KBTBD4, TMEM50B, RTN2, PIK3R1, GRN, MRPL51, RASL11B, UEVLD, CYP26A1, PSMD14, ZNHIT1, NMBR, SIRT5, DRAP1, MAPK6, DNAJC11,
PALB2, NDUFA7, MERTK, MGAT4B, GTF3C2, BSN, MRPL22, CLNS1A, ZNF566, ATP5MF, IGHMBP2, RPL26L1, OMA1, LRP11, SLC38A12, OR2Z1, MIR7-3HG, CNTNAP2, AIDA, GMPPA, CSDE1, ASAP1, NKIRAS1, MIR632, RABGAP1,
MORN2, FSTL5, DDX39B, RAI14, MRPL53, HNRNPM, ALG14, FRA10AC1, KDELR2, ZNF789, STX18-AS1, TRIP4, ACTR3, PKN2, FABP5P3, ADGRA2, UTP4, HES1, TIMM22, FGFR1, UGGT1, JAK1, EPRS1, SLC8A2, TSEN54,
ATXN2, STIP1, TMEM181, CNOT7, LHX1, CDC73, EXOSC3, TMEM151A, LUC7L3, LAMA4, LAMP2, ITPRIPL2, UBAC2-AS1, EME2, ID2, WSB1, HBA2, ZG16B, VPS37A, RGL2, GUSB, TSPAN19, TERF2IP, OAZ1, PFDN5,
NDOR1, SFSWAP, HIF1A, GEMIN8P4, ST3GAL1, GTPBP4, DNAAF5, MAPK8IP1, SLC1A5, CDC42EP2, NDST2, ST8SIA3, ATP6V1C1, RPL3, TNPO1, WDR75, DPYD, TMBIM6, ANKRD29, NSA2, DIMT1, SEC11C, SNHG5, EEF1B2, MRM2,
STAT6, KHDC4, CCNC, RPL31, RPL18A, CDK5R1, HMGA2, IL4I1, MRPL17, MAP2K1, CECR3, TSPAN7, SLC26A4, SLC35F4, SNAPC2, CKMT1A, XPO5, HSPE1-MOB4, RNF113A, SUPT5H, GNB2, POLR1H, TRIM67, ITGB1, ZZZ3,
ART4, H2BC21, UIMC1, CRB2, SEC61G, PARN, MRPL12, BUD23, NF1, ALG12, MCL1, ANKRD13C, HMGXB4, RPS10, TIMM13, FGF18, SCD, PNPT1, USO1, LDB1, ATP6V1B2, B4GALT7, CCDC51, H1-4, CHD2,
TRMT5, H3P6, UTP11, USP30, TSNAX-DISC1, RNF13, LGR5, SDF2, U2AF1, NUP85, SRRM4, ETV3, BLZF1, TMEM14C, ELOVL1, SP3, BSX, RBX1, RFC1, DDX41, PCDHAC1, API5, ZNF76, EMC1, GTF2B,
GPRC5A, LYSMD1, NAT9, RPS23, SNHG1, MTMR2, GJD2, CS, PHTF2, CNGA3, TRIB1, SNX1, IL10RB, DRD2, DDI1, RPL12, FANCA, SCHIP1, SEZ6, PRP4K, TMED9, AASDH, SUB1, PRMT9, ADARB2-AS1,
LIN28A, RSF1, SLC35G2, MEGF8, PRSS45P, OPA1, BICDL1, SUV39H2, TNPO3, SDHC, AVL9, ZSWIM8, SEPHS1, SRP72, CEP95, SCGN, MIR124-2, KCNH6, PCDH12, DDX51, RGS7, ZNF195, POP4, LEMD3, CHCHD7,
MACROD1, SLC3A2, BDNF, H2BC17, FBXL15, NDUFV3, SEPTIN7, MIR1539, TMSB4X, DCAF10, FASTKD4, INA, LIN7C, SYP, NOL7, KLHL42, TUBGCP4, NOP56, PXMP2, H2AX, COX5A, LDHB, DPP3, ZNF630, PFDN2,
CHCHD2, PGS1, DUS2, ABTB2, POLR3E, HSPA1L, NOTCH2NLA, MRPS2, ZSCAN16, RNF115, LRP3, MANEAL, H4C2, SPDL1, FASTK, L1CAM, MEF2D, CUTC, BAZ1B, SCRT2, MAPK7, ZSCAN30, ADO, GABARAP, NUCKS1,
RCE1, IER5L, MCM4, NOM1, GAN, RAB28, ADPGK, LHFPL4, IRF2BPL, TSR2, ZNF708, NME7, MTHFD2, NHSL1, WDR35, TCF12, VTRNA1-3, PRLHR, S100A13, ZNF282, ARL2-SNX15, ARHGAP5-AS1, DDB1, SMC4, OLMALINC,
EIF3E, PRELID3A, SRBD1, QSOX2, SRFBP1, CYP4F30P, NDUFB7, S100PBP, KLHL21, ISCU, RNF123, RPL22L1, DISP2, DLGAP1, RBM7, MTIF2, GNPTG, PRMT7, CSRNP2, ZNF22, CBLB, ONECUT2, MIR212, MYCBP2, SPG7,
RASSF5, NYAP2, CDK5RAP1, CHPF, H4C3, CHRAC1, MBTPS2, FAM91A1, SRSF6, PHF14, TOMM7, DAPK3, WIPI2, H4C12, ERLIN2, CHKA, CALM2, GABPB2, NTPCR, TACO1, GRIN2A, MMP24, ARV1, ZNF397, MTCH1,
TTLL11, VAMP4, PPP2R1B, BARHL1, PHB2, KCNH7, HSPD1, SNHG20, LRRC41, ELOVL5, BFAR, XPOT, SGO2, RNASEH1-DT, RANBP2, THUMPD3, SLC15A4, RINT1, HS3ST2, ABHD2, SEPTIN2, TMEM69, ATP5MK, EIF2S1, MRTFA,
POLE, SUPT7L, FBXW2, HSPE1, BPIFA4P, RPL7L1, RAB32, OAS1, ERRFI1, MAT2A, ZKSCAN2, MRPL58, PDCD2, STX18, FSTL4, CNP, PPP6C, STRIP2, ZNHIT6, NPPA, NUDT12, CHRNB2, TM9SF3, ASCC3, RFX4,
CREBL2, CBLL1, BTG1, TBC1D19, ZNF205, STAT1, ATP6V1H, COPB1, HDHD2, AMER3, FUBP1, HSPA4, ARF6, RPS10-NUDT3, STRADA, RPLP0, DDX19A, DDX27, NDUFA1, MIR1538, ZDHHC17, INTS6, PPFIA3, DDX55, GRM2,
EMC9, ANK1, DPP8, PDSS2, NELFA, HOOK2, DNAJB1, ACTL6B, TMEM121B, NOP53, PPM1N, DCUN1D5, SIRT6, SYNRG, CAMK2N2, EEF2, CLVS1, NIM1K, RPLP1, PFDN4, ANXA2, SEC14L1, LEPROTL1, BSN-DT, FAM226A,
LAMTOR5, PRKAG1, TCF25, ALX1, CRTC1, EIF1AD, DRG2, MRPL1, MRPL21, SECISBP2L, CREG2, REPS1, TMEM145, ELMOD1, TPK1, POLH, SMC5, PPME1, SNX19, RAD51D, MRPL46, TTC17, RPS15, COXFA4, SKOR1,
RABEP1, PLA2G4C, RAP2B, DBI, USPL1, TNR, FSIP1, HSBP1, SNHG7, CCDC121, SLC39A13, CRMP1, C1QBP, TAF12, FYRD1, NUDCD2, TRIP13, GIN1, SNRPF, GLI4, NTMT1, AKR7A2, SHC4, COG4, TEX10,
RBM12B, MRPS21, PSMD6, SNORA17A, YAP1, PAK1IP1, KCNB1, ZNF688, SLC25A6, CLTA, RAB30, LIPA, KIF5B, PTPN11, VSX1, TFAM, GPR6, ERH, PSMG3, CTNNA2, MIR1253, IFNAR1, PDE6D, GON4L, IARS1,
THYN1, MRPL15, POLR3C, TBC1D13, EPC2, EDNRA, INTS10, ZSCAN29, TMEM229A, SEC14L5, WASHC2EP, TMEM128, CSNK1G3, ARL2, TMEM18, SNX5, MARCHF6, CASC3, GPHRB, TAF10, RHOB, CRIP2, SNHG6, CARTPT, DNAJC2,
SSR1, MED28, MIR4279, RND3, GATD1, MED1, HPD, RACK1, EIF5B, STRAP, FNBP1, FARP2, GTF2H3, MRPS27, NMNAT2, SMARCC2, KCNH8, NDUFS3, DDX25, HAX1, IER2, OLFM3, PTEN, CCT8, GRIN3A,
SYT4, LUC7L, CACNG2, DEF8, ABLIM2, RPA1, H2AC18, CRYBA2, BAG2, TRPM7, CNPPD1, PCOLCE, TMEM87B, SNORD60, ATP5MF-PTCD1, NMNAT1, GPR78, DDR2, ASF1A, LUZP1, FBL, POC5, COX8A, MTFMT, PEX3,
SP6, WTAP, MCU, MIR4519, H2BC20P, MTF2, RLF, SMG5, SNRPE, MRPL32, EIF3M, GPCPD1, ATP5PD, NRXN1, UBFD1, ENTR1, ZNF180, H4C15, DANCR, RNF222, YIPF4, MRPL48, KCNK3, NUF2, NDUFS4,
MRPS35, SLC30A6, RIMKLA, TRIM9, MDN1, RPUSD4, H4C1, GRSF1, USP39, B9D1, RPL35, DNM3, SOCS1, HEXD, POLB, EXOC3, TXNL4A, CCT5, OR1I1, FAM78B, KRT86, NOL11, SMPD3, SPOP, EML2,
APBB1, NEK7, CASD1, RNF135, TAAR5, MXI1, SLITRK1, XKR7, TIA1, DNAJB2, DDX3X, RAB39A, NDUFB9, HES3, IMMP1L, HPCAL4, AFG2B, CYB5D2, FGF12, ATAD2, RRM1, RAB11FIP4, RPS4X, MAP3K4, SYNJ1,
KLF10, SEMA6A, PRMT8, MAP3K7, RFC2, RPL37, NR6A1, ZNF521, RYR1, EPHX1, MPV17, ADIPOR2, SERP1, TNFRSF14, SOCS3, BBC3, RSL1D1, ANKS3, BOLA3-DT, MIR3649, DHDDS, PRMT3, PSMB7, HNRNPUL2, TAF8,
PSMB3, RPL27, KARS1, MAPK8IP2, EIF2B1, TAF2, PPP1R8, JUN, LARS1, RPS15A, H2AC6, DHX57, AEBP2, SNTG1, DTWD1, GEMIN7, TSFM, USP48, MAP1S, OR1E2, MTERF1, IPO7, CHP1, RAD23A, PSMC2,
EXOSC4, SYNDIG1L, IQSEC3, ZNF706, BTBD10, RNF114, GAD2, MID1, RICTOR, KCNJ6, PUS3, CCDC47, CTXN2, SLC25A13, SGMS1, CISD2, OPRM1, ZNF778, VSTM2A, TMEM43, HPCA, MIR3648-1, PANX3, TUT1, CCDC25,
ZNF707, DPYSL2, BRIX1, ISY1, SLC39A6, SNORD88B, RABGEF1, ETF1, STXBP5L, TNFSF15, HMGCL, UBE3A, PIGH, KDM1A, STK17B, PHAX, FOXRED2, ZNF197, ACAA2, IL9, NUP54, SFT2D1, TP53, FBXO28, ABT1,
CD2AP, ZNF317, STX16-NPEPL1, RPS9, LLPH, RAB2A, CLEC10A, TRPM4, RPL30, VPS25, NKAP, GPR158, PCSK1, GADD45B, ECSCR, TTC13, HSF1, ZSWIM7, FGD2, RARS1, NOP58, PPIL4, CYB5R5, TSNAX, PCDHA2,
TAF13, SLC71A1, WASHC2A, HDDC3, PHIP, GRWD1, H1-0, TOMM22, SNRPB2, MIR124-3, NGRN, INTS5, PHYHIPL, VPS37B, CCT6B, IBA57, LSM14A, ID1, HGSNAT, CCT2, H6PD, OIP5-AS1, PTPRO, DELE1, PI15,
SH2B3, DKK3, CEP350, SGTA, CSNK2A1, CADPS, RAB35, NUP62, TMEM242, CLCC1, ZMIZ1, SMCR8, FBLL1, KHDRBS3, MFSD12, COPS4, LRRIQ1, RNF44, RPS11, BOP1, TOB2, HRH3, DCP1A, GTF3C3, ZNF655,
SLC38A6, UBASH3B, POR, CHKB-CPT1B, DPH2, POLG2, VIRMA, IDI1, PRG3, ASPSCR1, NDUFA10, SERTAD2, RPS16, ZC3HC1, CCDC6, NSMCE4A, PRXL2B, RBKS, UBE2G2, HPS5, ARPC1A, BROX, ATRN, GADD45A, CHMP6,
PTGES3, USP22, ZNF3, PIP4P2, RPS27, TRAPPC10, CDC37L1, NAA38, GPS2, RCHY1, TPRN, TRIAP1, ILK, HJURP, H2AC25, DPP10, NT5C2, PRKDC, RSBN1, RDX, BRSK2, TPRKB, LMNB1, ADAR, RPL10A,
MDH2, CYP4F35P, HNRNPH3, VDR, HSPA5, ELMOD3, RNF214, LRRC24, MIR4521, ITGA5, GSS, HBS1L, RELL2, CIAO2A, LIPG, TOMM5, TMEM41B, GABRD, ZSWIM5, RBM12, SRP68, MRPL3, RBM25, NFKB2, CPLX2,
THAP10, TRAP1, MCEE, HAUS7, PBK, SIGMAR1, EMILIN1, SCAMP3, HADHA, NUDT9, MNAT1, SLX9, CROCC, GRID1, NUFIP2, ADAM28, CILK1, ARMC5, CBX5, ETAA1, TRIP11, TSC1, GTPBP10, RBM15, ZNF638,
GNPAT, GRIA2, UTP3, ADAMTS1, KLHL35, RGS17, GALNT9, EIF2A, GRIN1, SCAMP5, R3HCC1, TKFC, DYNLL2, PRRT2, ASCL4, GNB1L, TSEN2, USE1, MYO1A, ADCK5, CHSY1, CEP76, TNS2, MIR4470, TATDN1,
QTRT1, NABP2, ZNF271P, TLE4, TMA7, CSNK1A1, APLP2, MTG2, ZNF517, GPRIN1, RPH3A, GAPVD1, ASH2L, TUBB4B, TRUB2, ELOVL2, RTL8B, RIC3, MRPS33, YTHDF3, STX16, NOC4L, RBM33, DISP3, H2AC17,
MIR3175, DNMT3A, EBPL, SYN1, ZNF826P, LDHA, BCL2L13, MED17, MRTO4, SAFB2, RPF1, NMT1, EIF3A, PMAIP1, H3C15, ZZEF1, MANBAL, ZNF182, USP16, PIGF, GRM1, HAGH, ABCB6, ENAH, SRPK1,
DR1, CCT3, RPS8, CPNE1, TARS1, TAF7, PRECSIT, MEFV, CES3, ACTG1, TIMM8B, LACTB2, TAF15, PXDN, NME1, DDIT4, ARPP19, RWDD1, EDN1, SCNM1, ATP6V0A1, RPL8, COQ5, CRBN, TMEM101,
PUS1, IL6ST, EIF2B4, CCT6A2P, CACNG3, KRCC1, LRRC4C, SPPL2B, MADD, TMEM198, CARD8-AS1, RPL4, SARM1, RBM34, MIR4462, CMAS, POLR3D, DDX46, TSG101, WDR36, PPP3CC, PLEKHH3, PCLO, VSIG10L, GABARAPL2,
GFER, IRF9, PINX1, NOC3L, GPR35, NIF3L1, ZC3H10, TRIM41, KRTAP4-9, ACSL6, PPIH, TIMM44, LIMD2, ADCY6, NFASC, CYB5R4, CDC50A, PNMA2, KIF22, TXNL1, MRPL19, NDUFAF1, KRABD5, SOCS6, MIR4523,
CMTR1, ZSWIM6, ANP32E, PCBP1-AS1, PELP1, RPL9, YTHDC1, OR1E1, TRAPPC8, RGS8, SS18L1, MEIS2, RPL26, FAM133B, PSMD4, RPL17, SSBP1, TRPT1, RIOK1, SLC75A1, ZC3H6, RPL36A-HNRNPH2, FBN1, RUNDC3A, UBP1,
KRI1, MRPS16, RIMS2, RABGGTB, RRP1, SLC25A32, TRUB1, ELOVL6, ZNF384, KLHL7, MED22, UGDH, TARS3, GTF3C6, RPS20, PIGL, GALK2, COX7A2, TMED2, PSMD5, SPNS1, AHI1, BLOC1S6, CNTN2, LEO1,
HNRNPU, PTPRN2, TUBA1C, BRF2, NABP1, ADAT2, PSMC1, DDX49, TUBA1B, PTAR1, ZC3H3, PSMC5, SNORD74, HTR1A, PPCDC, NR1H2, TNFRSF10D, CCNA2, HNRNPUL2-BSCL2, BDNF-AS, ZSCAN9, NXF1, TMPO, FTL, RPTOR,
NUDT1, SLC17A6, TTC32, MINDY2, ZNF121, SPC24, SST, STK17A, HNRNPR, GMCL1, THAP7-AS1, RPS14, SEC22B, REXO1, GTF2I, FBXW8, SF1, SRSF3, NSRP1, MYBBP1A, NDEL1, DPM3, BEX1, MOSPD1, TPD52L2,
SINHCAF, RPL29, UBE2Z, RELA, CEBPZ, GDAP1, HCN2, GNG4, B4GALNT4, POLR2C, TTC9B, DISC1, UBE2J1, ZNF830, PAQR3, H2BC4, H3C2, CKS2, COL5A3, SLTM, PTS, OSR2, FERD3L, TIGD3, AP3B2,
MGP, NUDT22, RPL18, VMP1, EGR4, ACBD6, ATIC, EIF4E2, DBF4B, MARCKS, ERCC5, CPLX3, PDE2A, SPRY4, TEFM, RAB22A, ANKHD1, METTL23, ERF, GSX1, CRLF3, CLIC4, MATCAP1, EIF5A, INTS12,
NRSN1, RPL19, LNP1, PDCD11, FGF7P6, ZNF562, ECSIT, PVT1, EIF2D, WDR43, RPL41, CDK5R2, SF3B3, UNC13A, CAPNS1, RMND5B, PRPSAP2, RPL11, ERP29, FNTA, TAF1D, NPAS4, MIR320A, SLC35B1, KRTAP4-7,
CASKIN2, PCDH8, ATR, CRLS1, NES, SCN1A
